Organism: Homo sapiens
Source: Comparative Toxicogenomics Database

Marker or mechanism genes (5):
- COL9A3 (collagen type IX alpha 3 chain): OMIM 603932
- CILP (cartilage intermediate layer protein): OMIM 603932
- ASPN (asporin): OMIM 603932
- THBS2 (thrombospondin 2): OMIM 603932
- COL11A1 (collagen type XI alpha 1 chain): OMIM 603932

Disease: Intervertebral disc disease
Identifier: MESH:C535531
